Gene list: cohesin complex
Species: Homo sapiens
Database: Harmonizome dataset COMPARTMENTS Curated Protein Localization Evidence Scores
Description: A protein complex that is required for sister chromatid cohesion in eukaryotes. The cohesin complex forms a molecular ring complex, and is composed of structural maintenance of chromosomes (SMC) and kleisin proteins. For example, in yeast, the complex is composed of the SMC proteins Smc1p and Smc3p, and the kleisin protein Scc1p. In vertebrates, the complex is composed of the SMC1 (SMC1A or SMC1B) and SMC3 heterodimer attached via their hinge domains to a kleisin (RAD21, REC8 or RAD21L) which links them, and one STAG protein (STAG1, STAG2 or STAG3). (Gene Ontology, GO_0008278)
Set type: cellular component
Association: protein-cellular component associations by integrating evidence from manual literature curation
Measurement: association by literature curation

Genes (11):
SMC3, STAG3, SGO2, SGO1, SMC1B, SMC1A, WAPL, RAD21, RAD21L1, REC8, CDCA5
